Relations of Homo sapiens MYLK3 in curated interaction databases, through Pathway Commons

MYLK3 interacts with ALB (IntAct/BioGRID) [PMID 15174051]; CALM1 (IntAct/BioGRID) [PMID 28514442, 33961781]; CALM2 (IntAct/BioGRID) [PMID 28514442, 33961781]; CALM3 (IntAct/BioGRID) [PMID 28514442, 33961781]; HSP90AA1 (BioGRID) [PMID 22939624]; HSP90AB1 (IntAct) [PMID 22939624]; MAPK12 (IntAct/BioGRID) [PMID 26186194, 28514442, 33961781]; MAPK14 (IntAct/BioGRID) [PMID 26186194, 28514442, 33961781]; OBSL1 (IntAct/BioGRID) [PMID 28514442, 33961781]; PCDHB11 (BioGRID) [PMID 33961781]; PCDHB5 (BioGRID) [PMID 33961781]; SFN (IntAct) [PMID 36931259]; YWHAE (IntAct) [PMID 36931259].